# GOBP_POSITIVE_REGULATION_OF_PROTEIN_MATURATION

Organism: Mus musculus
Source: MSigDB 2026.2.Mm, GO biological process

positive regulation of protein maturation

Members (31):
- Mbl2 (mannose-binding lectin (protein C) 2)
- Ccbe1 (collagen and calcium binding EGF domains 1)
- Timm17a (translocase of inner mitochondrial membrane 17a)
- Meltf (melanotransferrin)
- Hpn (hepsin)
- Nkd2 (naked cuticle 2)
- Spon1 (spondin 1, (f-spondin) extracellular matrix protein)
- Bag2 (BCL2-associated athanogene 2)
- Gsn (gelsolin)
- Plgrkt (plasminogen receptor, C-terminal lysine transmembrane protein)
- Eno1 (enolase 1, alpha non-neuron)
- Sufu (SUFU negative regulator of hedgehog signaling)
- Anxa2 (annexin A2)
- Nlrc4 (NLR family, CARD domain containing 4)
- Tfr2 (transferrin receptor 2)
- Tnp1 (transition protein 1)
- F12 (coagulation factor XII (Hageman factor))
- Fuz (fuzzy planar cell polarity protein)
- Ctnnd1 (catenin delta 1)
- Astl (astacin like metalloendopeptidase)
- S100a10 (S100 calcium binding protein A10 (calpactin))
- Cntn2 (contactin 2)
- Myh9 (myosin, heavy polypeptide 9, non-muscle)
- Gsk3b (glycogen synthase kinase 3 beta)
- Angptl8 (angiopoietin-like 8)
- Mmp14 (matrix metallopeptidase 14 (membrane-inserted))
- Rhbdd1 (rhomboid domain containing 1)
- Hpse (heparanase)
- Clec3b (C-type lectin domain family 3, member b)
- Tnp2 (transition protein 2)
- Src (src proto-oncogene, non-receptor tyrosine kinase)

Exact source: GO:1903319
